ErbB-3 class receptor binding
Xenopus laevis, Gene Ontology annotations

Binding to the protein-tyrosine kinase receptor ErbB-3/HER3.

Identifier: GO:0043125
Synonyms: HER3 receptor binding
Parent terms: is a signaling receptor binding
Aspect: molecular function
Evidence codes: ISS sequence or structural similarity

Genes annotated directly (2):
- cdk5.L (cyclin-dependent kinase 5 L homeolog): enables, ISS
- pik3r1.S (phosphoinositide-3-kinase regulatory subunit 1 S homeolog): enables, ISS
